# coenzyme A transmembrane transporter activity

Organism: Aspergillus nidulans FGSC A4
Source: Gene Ontology annotations
Aspect: molecular function
Evidence codes: IBA biological aspect of ancestor

Enables the transfer of coenzyme A from one side of a membrane to the other. Coenzyme A, 3'-phosphoadenosine-(5')diphospho(4')pantatheine, is an acyl carrier in many acylation and acyl-transfer reactions in which the intermediate is a thiol ester.

Genes annotated directly (2):
- pmp47 (putative peroxisomal membrane protein Pmp47): enables, IBA
- ANIA_07304 (coenzyme A transporter): enables, IBA

Identifier: GO:0015228
Parent terms: is a organophosphate ester transmembrane transporter activity; is a nucleobase-containing compound transmembrane transporter activity; is a sulfur compound transmembrane transporter activity
